SIN3A SK-N-SH hg19
Homo sapiens, Enrichr library ENCODE TF ChIP-seq 2015

Set type: target genes near binding peaks of a transcription factor in ChIP experiments
Resource: http://genome.ucsc.edu/ENCODE/downloads.html

Genes (970):
AARS2, AARSD1, AASDH, ABCA17P, ABCB7, ABCF2, ABHD10, ABHD5, ABI1, ABT1, ACOX1, ACTR2, ADAMTS1, ADAMTSL1, ADPGK, AGPS, AHSA1, AK1, AKAP8L, AKIRIN2, ALDH1B1, ALG1, ALKBH2, AMDHD2, AMOTL2,
ANGEL1, ANK2, ANKRD13C, ANKZF1, ANO8, ANP32E, AP3B1, AP4E1, APTX, AREL1, ARHGEF18, ARIH2, ARL14EP, ARMC1, ARMC7, ARPC1A, ARSJ, ASB1, ASB16-AS1, ASNSD1, ATAD2, ATAD5, ATG14, ATIC, ATP1A1-AS1,
ATP5MJ, ATP5MK, ATP6V0D1, ATP6V0E1, ATP6V1C1, ATP6V1D, ATRIP, AURKAIP1, AZIN2, B2M, BBS1, BBS5, BBX, BCL2L2, BCL2L2-PABPN1, BCS1L, BET1, BIN3, BLM, BLOC1S1, BLOC1S1-RDH5, BMS1P4, BNIP3L, BRD9, BRK1,
BRMS1, BUB1, C12orf57, C15orf40, C18orf32, C19orf25, C19orf53, C1orf52, C21orf58, C6orf120, C6orf52, C7orf57, CAD, CALCOCO1, CAMK2D, CASC2, CASC3, CATSPERG, CCDC13, CCDC15, CCDC163, CCDC191, CCDC24, CCDC74B, CCT6A,
CCZ1, CD164, CD68, CDC20, CDC25A, CDC25C, CDC26, CDC37, CDC45, CDC6, CDCA5, CDCA8, CDK1, CDK11A, CDK11B, CDK5RAP1, CDK5RAP2, CDK7, CDKN2C, CDR2, CENPBD1P, CENPF, CENPK, CENPQ, CEP290,
CEP295, CEP55, CEP72, CFAP144, CFAP184, CFAP263, CFAP298, CFAP46, CFAP57, CFAP61, CFAP65, CFAP69, CGRRF1, CHAF1A, CHD8, CHD9, CHMP4B, CHURC1, CHURC1-FNTB, CIAO2B, CIP2A, CIT, CKAP2, CLCN7, CNBP,
CNPPD1, COA6, COASY, COG3, COMMD2, COMMD4, COPG1, COPS2, COPS4, COPS6, COPS7B, COX10, COX11, CPD, CPEB4, CPOX, CR1L, CREB3L1, CRLS1, CSTF1, CSTPP1, CTNNB1, CTSF, CTU2, CUL9,
CYB561D1, CYB5R4, CYB5R5, CYRIB, CYTOR, DANCR, DBI, DCAF10, DCAF6, DCDC1, DCLRE1C, DCP1A, DCTN3, DCTN6, DCTPP1, DDA1, DDIAS, DDIT4, DDX50, DDX51, DDX55, DELE1, DENND4B, DGAT1, DHDDS,
DHODH, DHRS1, DHTKD1, DHX57, DHX8, DIAPH3, DNAAF1, DNAAF11, DNAI7, DNAJB5, DNAJC24, DNAL1, DNMT3A, DNTTIP1, DOP1A, DPCD, DPY19L4, DPY30, DPYSL3, DR1, DRAP1, DRC2, DRC4, DSTN, DTL,
DUS2, DUSP6, DXO, DYNC2H1, E2F2, E2F4, ECE2, ECHS1, EDC3, EDC4, EEA1, EEF1B2, EFCAB11, EFCAB7, EFHC1, EHD3, EID2, EIF3C, EIF3D, EIF4A3, EIF4EBP2, EIF4EBP3, EIF5B, EIF6, EIPR1,
ELMOD3, EMC3, EMC7, EMC8, EMG1, EMILIN1, ERCC5, ERCC6L, ERCC6L2, ERICH1, ERLIN1, ERLIN2, ESCO2, ESPL1, ETFRF1, EXD2, EXO5, EXOSC3, EXOSC6, FAHD1, FAM174A, FAM227B, FAM241A, FAM43A, FAN1,
FANCB, FANCD2, FARS2, FASTKD2, FASTKD4, FBXO24, FBXO32, FBXO43, FBXO46, FBXW8, FDPS, FIGN, FITM2, FKBPL, FLAD1, FLJ40852, FNTA, FOXJ1, FPGT, FPGT-TNNI3K, FRG1BP, FSAF1, FSIP1, FTO, FYN,
FZD1, GAK, GATB, GBF1, GFOD3P, GGCT, GIN1, GINS4, GLB1L, GLMP, GLOD4, GLRX3, GLT8D1, GNAI3, GNL3L, GNPAT, GNPTG, GNS, GOSR2, GPAA1, GPAM, GPATCH4, GRN, GRPEL1, GRWD1,
GTF2H1, GTPBP4, GUSBP1, H2AC20, HADH, HAGH, HARS2, HASPIN, HAUS5, HAUS6, HCFC2, HEATR1, HECA, HELLS, HEXA-AS1, HIF1AN, HIGD2A, HJURP, HMGB1, HMGXB4, HRH1, HROB, HSBP1, HSDL2, HYDIN,
IARS1, IDH3G, IFT172, IFT38, IFT56, IGHMBP2, IK, IKBIP, IMPDH1, INPP5B, INTS1, INTS12, INTS5, IPO11, IRF2BPL, IRF3, IRF9, ISG20, ITGAV, ITPR1, JRK, JUNB, KCTD11, KCTD9, KDM1A,
KDM5A, KHDC4, KHK, KIAA0753, KIAA0825, KIAA2013, KIF24, KIF4A, KLHDC4, KLHL12, KLHL24, KNL1, LACTB, LACTB2, LAP3, LARS2, LGALS8-AS1, LINC00471, LINC01547, LMLN, LNP1, LOC100128822, LOC100128881, LOC100129387, LOC100130691,
LOC100133091, LOC100287015, LOC100289341, LOC100289561, LOC100505648, LOC100506713, LOC100506810, LOC100507564, LOC100630923, LOC253039, LOC283050, LOC388152, LOC440288, LOC440600, LOC442421, LOC645166, LOC728392, LOC84856, LRGUK, LRRC47, LRRC49, LRRFIP2, LRRIQ3, LSM7, LTV1,
LUC7L3, LUZP1, LYRM7, LZTFL1, MAD1L1, MAD2L1, MAGEA2, MAGEA3, MAGEA6, MAGOH, MAK16, MALT1, MANBAL, MAP3K7, MARCHF7, MARCHF8, MARF1, MBNL2, MCEE, MCM10, MCM2, MCM8, MCPH1, MDP1, MECR,
MED1, MED10, MED27, METAP1D, METTL18, MGAT2, MIGA1, MIMS1, MIR1181, MIR2110, MIR2277, MIR3175, MIR320A, MIR3655, MIR4453, MIR4519, MITF, MIX23, MKRN2, MMAA, MMS22L, MNS1, MPHOSPH10, MRM1, MRM2,
MRPL12, MRPL2, MRPL21, MRPL24, MRPL34, MRPL37, MRPL38, MRPL39, MRPL44, MRPL45, MRPS14, MRPS16, MRPS17, MRPS2, MRPS23, MRPS24, MSTO2P, MT2A, MTERF4, MTF2, MTFR2, MXD3, MXI1, MYBBP1A, MYBL2,
MYEF2, MYL6B, NAA20, NAA38, NANS, NARS1, NAT9, NCAPG, NCAPG2, NCSTN, NDOR1, NDUFA2, NDUFAF1, NDUFAF6, NDUFB3, NDUFB6, NDUFV1, NECAP2, NEK10, NET1, NEU1, NFAT5, NGRN, NIFK, NIT1,
NLE1, NOC4L, NOL6, NOL7, NOMO2, NOP10, NOP14, NR2C1, NSA2, NSG2, NSL1, NSUN3, NSUN6, NT5C3A, NTHL1, NUBPL, NUDCD1, NUDT1, NUDT17, NUFIP1, NUP107, NUP133, NUP50, NUP54, NUP85,
NUP93, NUSAP1, OFD1, OPA1, ORC3, OSBPL3, OSBPL7, OSGEP, P3H1, PABIR2, PABIR3, PABPC1L, PACRGL, PAICS, PANX1, PAPOLG, PARL, PARPBP, PAXBP1, PCDH9, PCOLCE, PDGFRA, PET117, PEX11B, PEX12,
PEX16, PFAS, PFDN2, PFDN5, PHB1, PHB2, PHOSPHO2, PHOSPHO2-KLHL23, PIAS3, PIGL, PIGM, PIGN, PIGY, PILRB, PINK1, PLBD2, PLEKHM1P1, PLOD3, PMM2, PMS2, POLE, POLH, POLR1C, POLR1E, POLR1F,
POLR2J3, POLR2J4, POLR2L, POLR2M, POLR3D, POMP, POR, PPCDC, PPHLN1, PPIP5K1, PPP1CC, PPP1R15A, PPP1R21, PPP2R5B, PRADC1, PRAME, PRMT7, PRPF18, PRPF19, PRPF40A, PSME1, PSMG4, PTPN23, PUM3, PURA,
PUS1, PWP1, QRSL1, R3HCC1, RAB27A, RAB30, RAB33B, RAB40B, RABAC1, RABEPK, RABL2A, RACGAP1, RAD51, RAPGEF6, RBM34, RBPJ, RBSN, RCBTB1, RCC2, RCL1, RECQL, RECQL5, REPS1, RETSAT, RFC5,
RFESD, RGL2, RGS2, RHBDD3, RHOB, RIOK1, RMDN3, RNASEH1, RNASEH1-DT, RNASEH2A, RNASEK, RNASEK-C17orf49, RND3, RNF166, RNF169, RNF41, RNF5P1, RPA1, RPE, RPIA, RPL13, RPL18, RPL22, RPL26, RPL27,
RPL37, RPL7A, RPPH1, RPS16, RPS28, RPS6KB2, RPS7, RPTOR, RPUSD2, RRAGA, RRM2, RRP15, RSRC1, RSU1, RTL10, RTN4IP1, RUNDC1, RUNDC3A, RUSF1, RWDD4, SACK1D, SAMM50, SART1, SCAF11, SDAD1,
SDE2, SDF2, SDSL, SEC13, SEC14L1, SEC24A, SEC24C, SEC61G, SEC62, SEMA3A, SESN2, SETD6, SGO1, SH3GL1, SHC1, SHQ1, SINHCAF, SIRT6, SKA1, SKA3, SKIC8, SKP2, SLC19A2, SLC25A32, SLC26A6,
SLC30A6, SLC36A1, SLC38A9, SLC39A11, SLC7A11, SLC7A6OS, SLF1, SMG5, SMIM29, SMU1, SNAI1, SNHG1, SNHG11, SNHG20, SNHG29, SNHG5, SNHG6, SNRPB2, SNRPF, SNTB2, SPAG16, SPATA20, SPATA7, SPC24, SPEF1,
SPHK2, SPPL2B, SPRY1, SPRYD4, SPSB3, SRRM3, SRSF2, SSR1, STAG3L4, STK16, STOML1, STRADB, STRN, STX18, SUCLG1, SUMO1, SUPT3H, SVOP, SYAP1, SYCE2, SYNPO2, TACO1, TADA1, TAF10, TAF11,
TAF12, TAF13, TAF2, TAF4B, TAOK3, TATDN3, TBC1D25, TBCD, TBX2, TCAIM, TCHP, TEDC2, TFAM, TFIP11, THOC1, THOC5, THSD1P1, TIAL1, TICRR, TIMM10, TIMM23, TIMM44, TIMM9, TIPIN, TK1,
TKT, TLN1, TMCO1, TMEM101, TMEM120A, TMEM126A, TMEM134, TMEM147, TMEM203, TMEM214, TMEM230, TMEM234, TMEM67, TMEM79, TMF1, TNFRSF21, TNPO1, TOMM6, TOP2A, TOP3B, TOPBP1, TOR1A, TPD52L2, TPH2, TPRKB,
TRAIP, TRAK2, TRAPPC11, TRAPPC2B, TRAPPC2L, TRIM25, TRIM52, TRIP13, TRIP4, TRMT10C, TRMT2A, TRMT61A, TRPC4AP, TSC22D4, TSFM, TSR3, TTC21B, TTC8, TTF1, TTK, TUBGCP5, TUFT1, TUSC2, TVP23B, TXNDC16,
TXNDC17, TXNDC9, TYW3, U2AF1L4, UBA52, UBALD1, UBE2C, UBE2F, UBE2F-SCLY, UBE2T, UBE3D, UBE4A, UBFD1, UBQLN2, UBR1, UBXN7, UCKL1, UEVLD, UFM1, UGDH, UGGT1, UNC45A, UQCC6, URB1, USP14,
USP2, USP20, USP38, USPL1, UTP14A, VAMP3, VASP, VPS11, VPS33B, VPS35L, VPS50, VPS53, VRK1, VTA1, WARS1, WASHC2C, WBP11, WDR25, WDR70, WDR76, WDR77, WDR90, WFDC3, XRCC5, XRRA1,
XTBD1, YIPF2, YIPF3, YKT6, ZBBX, ZBED11, ZBTB18, ZBTB49, ZC3H10, ZC3H7B, ZC3HAV1, ZC3HC1, ZCCHC4, ZCRB1, ZFC3H1, ZFP36, ZFPL1, ZFYVE26, ZMPSTE24, ZMYM5, ZNF136, ZNF211, ZNF230, ZNF253, ZNF254,
ZNF26, ZNF286B, ZNF331, ZNF346, ZNF35, ZNF350, ZNF398, ZNF408, ZNF429, ZNF442, ZNF473, ZNF486, ZNF488, ZNF530, ZNF547, ZNF563, ZNF572, ZNF593, ZNF594, ZNF614, ZNF629, ZNF669, ZNF684, ZNF695, ZNF696,
ZNF770, ZNF778, ZNF785, ZNF787, ZNF79, ZNF816, ZNF816-ZNF321P, ZNF845, ZNF878, ZNG1A, ZNG1C, ZNG1E, ZNG1F, ZNHIT6, ZPR1, ZSCAN12, ZSCAN16, ZSCAN32, ZSCAN9, ZWINT
